Curated Gene Ontology annotations of one organism
Evidence codes: IMP mutant phenotype

viral envelope (cellular component, GO:0019031)
- g protein (Glycoprotein): part of, IMP PMID:24244660

Organism: Lyssavirus rabies
